GOBP_REGULATION_OF_TRANSMISSION_OF_NERVE_IMPULSE
Mus musculus, MSigDB 2026.2.Mm, GO biological process

regulation of transmission of nerve impulse

Exact source: GO:0051969

Members (32):
- Fmr1 (fragile X messenger ribonucleoprotein 1)
- Pawr (pro-apoptotic WT1 regulator)
- Cartpt (CART prepropeptide)
- Itga2 (integrin alpha 2)
- Nalf1 (NALCN channel auxiliary factor 1)
- Unc79 (unc-79 homolog)
- Glra1 (glycine receptor, alpha 1 subunit)
- Ghsr (growth hormone secretagogue receptor)
- Cntnap2 (contactin associated protein-like 2)
- Gba1 (glucosylceramidase beta 1)
- Avpr1a (arginine vasopressin receptor 1A)
- Rapgef4 (Rap guanine nucleotide exchange factor (GEF) 4)
- Ghrl (ghrelin)
- Tnr (tenascin R)
- Gpr35 (G protein-coupled receptor 35)
- Agt (angiotensinogen)
- Chrna5 (cholinergic receptor, nicotinic, alpha polypeptide 5)
- Kcnc4 (potassium voltage gated channel, Shaw-related subfamily, member 4)
- Trpa1 (transient receptor potential cation channel, subfamily A, member 1)
- Chrnb4 (cholinergic receptor, nicotinic, beta polypeptide 4)
- Mtnr1b (melatonin receptor 1B)
- Il6 (interleukin 6)
- Nalcn (sodium leak channel, non-selective)
- Ifng (interferon gamma)
- Fgf12 (fibroblast growth factor 12)
- Unc80 (unc-80, NALCN activator)
- Avp (arginine vasopressin)
- Hcrt (hypocretin)
- Tymp (thymidine phosphorylase)
- Pyy (peptide YY)
- Npy2r (neuropeptide Y receptor Y2)
- Grp (gastrin releasing peptide)
